regulation of mitotic nuclear division (GO:0007088)
Caenorhabditis elegans, WormEnrichr library GO Biological Process AutoRIF Predicted zscore

Set type: genes predicted for the term from their co-expression with genes already linked to it

Genes (200):
act-2, ani-1, ari-1.4, athp-1, brf-1, C08F8.3, C16C8.12, C27C12.3, C27D9.1, C49F5.6, C50B6.3, C50E3.5, C50F2.2, cbd-1, ccep-97, cdc-25.1, cdt-2, ced-3, cgh-1, citk-2, cpb-3, cpg-1, crml-1, ctf-4, cyb-2.2,
cyk-4, D1044.6, daf-18, deps-1, dgtr-1, dna-2, dnsn-1, dog-1, drp-1, drsh-1, dsb-2, dscc-1, dut-1, ect-2, efl-1, egg-3, ergo-1, F07H5.10, F23D12.2, F26G1.1, F31F6.2, F33E11.3, F40F8.11, F41G3.6, F46B6.5,
F48A11.4, F52B5.2, F56C9.6, fem-3, fsn-1, gla-3, gld-3, glp-1, gon-14, gon-4, gpd-1, gsox-1, gyg-2, H04D03.2, H31G24.3, hat-1, hcp-1, hcp-4, him-1, hira-1, hop-1, hpo-40, hrde-1, hsr-9, icp-1,
ifet-1, ima-1, ima-2, ints-7, inx-22, isw-1, K09E3.7, K12D12.5, kin-4, klc-1, klp-19, lex-1, lin-54, lotr-1, marc-3, mbtr-1, mcm-10, mcm-2, mcm-3, mcm-4, mcm-7, meg-1, meg-2, meg-3, meg-4,
memi-1, memi-2, memi-3, mes-1, mes-4, mex-1, mex-5, mex-6, mig-5, mip-1, mip-2, mre-11, msh-6, mut-7, nasp-2, nefr-1, nemp-1, nmy-2, nos-1, npp-10, npp-14, npp-8, npp-9, ntl-2.2, oma-2,
oops-1, orc-1, orc-4, pash-1, pgap-1, picc-1, pig-1, plk-1, pold-1, pole-1, pos-1, pqn-59, puf-11, puf-5, puf-6, puf-7, pup-2, R04D3.3, R119.1, rad-51, rad-54.L, rcor-1, rga-3, rif-1.1, rmh-1,
rnp-8, rnr-1, rsa-2, samp-1, scc-1, sep-1, smc-4, smc-6, snpc-1.2, snpc-4, spd-2, spn-4, sqv-5, srgp-1, sumv-1, sun-1, sup-17, T05F1.2, T07C4.3, T22D1.5, T24D1.2, tbc-2, tbp-1, tcab-1, tdpt-1,
tim-1, trcs-2, ulp-2, unc-59, unc-71, usip-1, W03C9.2, W06B4.1, wago-1, wdr-5.3, wee-1.3, xnd-1, Y119C1A.1, Y14H12B.2, Y24F12A.1, Y43E12A.3, Y48G1C.8, zen-4, zif-1, zipt-7.1, ztf-20, ztf-8, zwl-1, zyg-11, zyg-12
